Organism: Homo sapiens
Source: Probes & Drugs

Targets (6):
- ADRA1A (adrenoceptor alpha 1A): biochemical pActivity 8.0
- DRD2 (dopamine receptor D2): biochemical pActivity 7.4
- HTR1A (5-hydroxytryptamine receptor 1A): biochemical pActivity 8.7
- HTR1B (5-hydroxytryptamine receptor 1B): biochemical pActivity 6.52
- HTR2A (5-hydroxytryptamine receptor 2A): biochemical pActivity 6.3
- HTR2C (5-hydroxytryptamine receptor 2C): biochemical pActivity 5.4

Compound: S 203961
